Relations of Homo sapiens PDGFB in MSigDB transcription factor motif sets, through Pathway Commons

PDGFB has its expression controlled by AHR; ARNT; CEBPA; CEBPB; EGR1; EGR2; EGR3; EGR4; ESR1; ETS1; ETS2; FOXF2; FOXO4; GCM1; GTF3A; HIF1A; HNF4A; HSF2; LMO2; MAFG; MAX; MAZ; MYB; MYC; MYOD1.
PDGFB has its expression controlled by NHLH1; NR3C1; PAX4; PGR; PITX2; PPARA; REPIN1; RXRB; SMAD1; SP1; SREBF1; TAL1; TCF12; TCF3; TCF4; TFAP2A; TFAP2C; TFAP4; VDR; ZBTB14; ZBTB18; ZEB1; ZIC1; ZNF384.